pharyngoconjunctival fever
Rattus norvegicus, Alliance of Genome Resources disease annotations

A viral infectious disease that results in infection located in pharynx or located in conjunctiva, has material basis in Human adenovirus 3 or 7, serotypes of Mastadenovirus blackbeardi, which are transmitted by droplet spread of respiratory secretions or transmitted by fomites. The infection has symptom fever, has symptom lymphadenopathy of the neck, and has symptom headache.

Identifier: DOID:13801
Synonyms: adenoviral pharyngoconjunctivitis; human adenovirus infection; pharyngo conjunctival fever
Parent terms: is a conjunctival disease; is a Adenoviridae Infections
Evidence codes: IEA electronic annotation

Associated genes (1):
- Crp (C-reactive protein): marker via orthology, IEA based on CRP (Hsa)
